Organism: Mus musculus
Source: Mouse Genome Informatics, Mammalian Phenotype annotations of single-gene genotypes

Genes whose perturbation gives this phenotype (2):
- Arl6 (ADP-ribosylation factor-like 6): Arl6<tm2Vcs>/Arl6<tm2Vcs> PMID:27170093
- Runx2 (runt related transcription factor 2): Runx2<tm1Mjo>/Runx2<tm1Mjo> PMID:14688224

Phenotype: abnormal dental lamina morphology
any structural anomaly of the U-shaped stripe of thickened oral epithelium marking the future tooth row; the primary dental lamina is the earliest morphological structure of the tooth formed in the embryo; local thickenings of the dental lamina from which individual teeth are initiated are known as tooth placodes
Identifier: MP:0030498
Synonyms: abnormal embryonic dental lamina morphology; abnormal odontogenic band morphology; abnormal primary dental lamina morphology
Parent terms: is a abnormal tooth development
